guanylate cyclase activator activity
Canis lupus familiaris, Gene Ontology annotations

Binds to and increases the activity of guanylate cyclase.

Identifier: GO:0030250
Parent terms: is a cyclase activator activity; is a guanylate cyclase regulator activity
Child terms with annotated genes: calcium sensitive guanylate cyclase activator activity (4)
Aspect: molecular function
Evidence codes: IBA biological aspect of ancestor; IEA electronic annotation

Genes annotated directly (2):
- GUCA2B (guanylate cyclase activator 2B): enables, IEA
- GUCA2A (guanylate cyclase activator 2A): enables, IEA; IBA

Further genes annotated to more specific terms (4):
GUCA1A, GUCA1B, NCS1, GUCA1C
